Relations of Homo sapiens RANBP3L in MSigDB transcription factor motif sets, through Pathway Commons

RANBP3L has its expression controlled by FOXF2; MEIS1; PAX2; POU2F1; POU3F2.